Organism: Mus musculus
Source: miEAA, miRTarBase mature

microRNAs (1):
mmu-miR-297a-5p

microRNA set: Slk
